TAB3 (Homo sapiens): relations recorded in MSigDB transcription factor motif sets

TAB3 has its expression controlled by CDX2; CUX1; DBP; ESRRA; ETS2; GATA6; LEF1; PBX1; RORA; SF1; TCF3; ZNF384.